Gene list: Lymphoproliferative syndrome X-linked 1
Species: Homo sapiens
Database: Enrichr library Rare Diseases GeneRIF Gene Lists
Set type: genes associated with a disease
Resource: https://www.ncbi.nlm.nih.gov/gene/about-generif

Genes (15):
CD244 CD84 IFNG PECAM1 LY9 FOXP3 IL18 XIAP WAS NOD2 CD40LG SH2D1A FYN GRB2 SLAMF1
